# rno-let-7d-3p

Organism: Rattus norvegicus
Source: miRDB v6.0
Method: targets predicted by MirTarget, scored from 50 to 100; a score above 80 is most likely real

Predicted targets, score 80 to 90 (4):
- Rsu1 (Ras suppressor protein 1)
- Pof1b (POF1B, actin binding protein)
- Mex3c (mex-3 RNA binding family member C)
- Kcnd3 (potassium voltage-gated channel subfamily D member 3)

Predicted targets, score 90 to 100 (1):
Parp2
